Organism: Homo sapiens
Source: Enrichr library ENCODE TF ChIP-seq 2015
Set type: target genes near binding peaks of a transcription factor in ChIP experiments
Resource: http://genome.ucsc.edu/ENCODE/downloads.html

Genes (793):
KAT6A, NRDC, BORCS7-ASMT, AEN, SART1, EIF4A2, RPRD2, C8orf33, ZNF460, OGT, MRPL39, DNAJC9-AS1, SNORA80B, RPL6, CLSPN, SNHG6, PAXBP1, SNRNP27, LOC645676, RPS10, VPS26C, ARID1A, RPL17, SRP54, RPL37,
RPL23A, MED23, LOC100507246, MCEE, SNORD77, NKIRAS2, MIR19B1, LAMTOR5, MATR3, ST7L, BORCS8-MEF2B, ATG14, DDX5, UBAP2, YAE1, ITFG1, PRDX1, CREG1, METRNL, LRP6, MYH7B, TAF9, MIR3153, RPS16, ACBD6,
INSM2, SHARPIN, TNPO3, RPS24, PABPC4, MIR663B, DDX39B, SNORA13, GTF3C3, MRPL58, RPL15, NPLOC4, ANKHD1-EIF4EBP3, VAPA, MIR3191, ZEB2, AHCTF1, NADK2, SNORA44, TRA2B, ITGB5, SRRM3, SNORD58A, H2AZ1, CKB,
SAV1, SNHG1, AUNIP, RABEP1, ATP5MF-PTCD1, H2AC15, CHD2, RPL27A, GPBP1L1, LSM14A, ENO1-AS1, ZNF79, FUS, SNORD49A, MIR425, PSMD8, HNRNPH3, LOC285375, CDC6, SCARNA2, TAF12, LYSMD2, CSKMT, SLC16A6, SNAI1,
CCDC59, H2AC17, PMEL, ZWILCH, TRIR, MGME1, H2BC8, INTS5, HBP1, GPCPD1, GTF2H3, SNHG5, SF3B3, NDUFA7, COPS5, SNORA3A, LOC338739, RRP15, JRK, GP1BB, MNAT1, SDSL, NDUFAF1, OCIAD1, CETN3,
ADAT2, H2BC4, SNORD60, CDK2, CCDC80, LINC00339, RPL17-C18orf32, SNORD76, WDR74, C12orf57, RPLP0, BPHL, SLC16A9, ALKBH5, H4C5, CLIP1, ASH1L, PRAME, EBP, SNORD27, CTNNB1, DUSP1, THADA, EIF2B1, H2BC17,
THAP7-AS1, RBM15, RPL26L1, LITATS1, DNAJC7, EIF2B5, MIR3175, OTUB1, LOC388796, EIF3E, LOC100268168, SFT2D2, KCNC3, WRAP53, COQ3, SNORD74, CLTC, CDC123, SNHG8, LRRC37A3, CIAPIN1, MRPL20, H4C8, EEF2, DOLK,
H2AX, LOC400604, SNHG4, RPS21, CBX5, GRWD1, HSP90AB1, HNRNPA1P10, NPAS4, MIR19A, DPM1, RIBC1, SNORD25, TMEM69, ETAA1, INTS8, PEX12, TP53, LOC100128264, SNORD75, RPPH1, RPL32, ANP32E, RPL27, ZNF843,
IER5, RPL4, ZBTB4, H2BC21, TOP3B, BCL2L13, JUN, GABPB1-IT1, ARL4A, RHAG, SNORA78, SNORD12, USP15, AMZ2P1, CPPED1, DYRK1A, TUBA1B, H2AC8, MRPL40, HS2ST1, RAD17, HMGN2, RPL31, RAD1, BMS1P4,
GSTCD, HCG26, DDIT3, SNHG12, PPP1CC, MIR18A, TLCD1, ZNF800, TRAF7, TSC1, SNORD12B, PDCD2, SLC30A6, KIF27, ARRDC3, H1-4, SNORD16, NSUN4, H1-10-AS1, FOS, CALM2, SNRNP70, GSS, MIR4792, FASN,
SNORD68, SNORD12C, GAS5, OXA1L, ACTB, RBM14, YTHDF2, ZEB2-AS1, CD69, SNORD44, PPP1R8, SLC1A5, MIR663A, BFAR, MIR3945, XKR7, MIR636, ATXN7L2, SNRNP35, APLP2, XPO1, MIR3188, CYCS, SNAI3, ARL6IP6,
RPS3A, UBIAD1, RNU11, AMD1, TFRC, POU2F3, LOC100506649, NIPBL, PTGES3, SLTM, DESI2, ZC3H6, RPL35, SNHG29, H3C4, SNORA16A, CPLX2, MRPL1, MYL12A, ZNF326, IRF2BP2, SNORA61, BEX4, RBM39, SNORD52,
TAF4, LOC100129716, H2BC13, PCF11, HNRNPA3, SNORA71D, ZBTB37, SSR4P1, LOC440944, NOL7, ACSL3, ACADM, SNORA7A, SNORD45C, MAPK6, DLGAP4, ARL15, PRKDC, RPL29, DDX46, RPL7L1, ZNF627, KDM5C, MCM4, RPS7,
RPTOR, RPL28, MIR320A, AGPAT4, NACA, GCN1, GIN1, SNORD29, UNK, PHF19, SLC9A1, RPLP1, KLF6, RPS12, NRTN, RPL35A, ARHGAP4, KIFAP3, ARL5A, RPL36, RPS20, UBE2L3, SNORA9, SMC1A, P4HA1,
SNHG3, RPS15A, PCIF1, RNF6, EGR1, NDUFAF3, ZCCHC4, DDX55, H3-3B, FOSL1, INTS14, TMEM238, RPL37A, H2BC15, SRSF7, SON, C17orf75, HSPA5, LOC100130581, SNORD30, NXF1, LIN9, H3C2, ATF4, SNHG7,
CCNL1, GABPB1, H4C3, H2AC4, CITED2, RNU12, TAF15, KBTBD4, SNORD55, PBLD, DNAJA3, SNRPB, MCU, MYLIP, PRP4K, MIR17, RACK1, SNORA17B, FAM24A, SNORD50B, TRIAP1, MIR1292, TOB1, UBE3B, FABP5P3,
EPB41L4A-AS1, COMT, HPCA, POLR2L, E2F3, SNHG15, TAF1D, LOC440600, MIR3687, FAM53C, PARP2, LOC284801, CSNK1G3, H4C12, RPL10, RPL13, RPL13AP5, RPL5, H2AC6, MIR17HG, CSTF3, UBA3, BCLAF1, LMNB1, ZYX,
GTF3C5, RPS2, LOC100507250, LOC256880, SNORD48, RPL13A, PSCA, H1-3, MMADHC, RPL41, TOB2P1, ECE2, COG4, EPCIP-AS1, SEPTIN7, SDCBP, PSMB1, CHEK1, MIR3143, RABGGTB, TOR1AIP1, CNPY4, NOL10, SNORD96A, NDUFB1,
MAF1, STX16-NPEPL1, AP3S2, ZNF391, SAMSN1, IPO9, METTL25, SLC71A1, TUBA1C, POLR3D, NUDT5, RAD23A, PDXP, H2AC11, H4C11, IGDCC4, ALG3, DNAJC9, H2AC20, MAN2C1, MFSD11, SNORD28, DDX1, YDJC, KDM1A,
CHCHD2, EEF1G, TMA16, PCNT, THRB, EIF4E, LDLR, TPI1P2, SNORD2, MIR4738, TOMM6, COA6, TTC21B, ATP5MF, SCAMP1, H1-5, H2BC12, ETS2, PTP4A1, ZBTB7B, SNORD15A, ALKBH2, RHOBTB3, H2BC7, MIR3190,
COPS4, HIRA, SNHG9, DDX3X, RRP1B, SNORA24, C21orf58, INTS6, RBM14-RBM4, L1CAM, KMT2E, UBC, TMOD2, SNRPD1, LOC100289509, HNRNPAB, LOC148709, TSPOAP1, SNORD43, SEPTIN2, SNORD18A, THAP7, ADARB1, LOC93622, GTF2B,
COPZ1, MIR191, HAPSTR1, SNORA6, CSPP1, NOM1, HNRNPF, RBBP6, FBXO4, TSLIG3B, RPS28, SNORD49B, FKBP8, H2AC12, CAPRIN1, RPS4X, COX7B, MIR7-3, METAP2, SUPT3H, ZC3H10, TATDN3, ZBTB10, PHIP, RBM28,
H1-2, MAT2A, MTF2, ANP32B, TUBB4B, MACO1, CPSF2, DALRD3, H2AC13, MALAT1, NDUFS7, FAM117A, BORCS8, TAF5, TAF6, PABPC1, NSL1, RNU4ATAC, MED15, ANKHD1, MIR4647, ZNF544, H2AC7, NUP54, SNORD38A,
H2BC11, SNORA17A, ZMYND8, EEF1A1, SLC3A2, HNRNPH1, HTR5A, SNRPG, LINC00273, PAIP1, KMT2E-AS1, RPS14, TAF3, TSPAN4, SNORA57, GART, JUND, SNORD46, RPL38, H1-10, GEMIN7, FOXJ3, MRPL30, SNORD95, FTL,
RPL11, ZNFX1, H2BC9, H3C7, RPS27, SNORD42B, XPO7, HMGB2, MCL1, HNRNPA1, RPSA, TMEM259, HNRNPA2B1, H2BC5, RAB5A, CKS2, PUM1, TBP, POLDIP3, NUBPL, NUP107, NDUFS3, H2AC16, PRPF40A, SNHG32,
MIR3648-1, ZNF425, UHMK1, RAD23B, SPMIP8, MORC3, ENO1, MITD1, KANSL2, TRA2A, SYNRG, NUP188, TMEM74, PTDSS2, SAR1B, RPS8, PSMC3, TRIM28, ZC3H12A, NKIRAS1, RAB34, TRMT1, TTI2, H3C12, RPS6,
RRM2, H2AC21, SNORD110, RFXANK, ZC3HC1, SNORA64, SNORD26, SRSF2, OR51B5, PPP4R3A, GATC, COQ5, SNORD50A, RPS15, HDLBP, ADRM1, KEAP1, MRPL48, GMEB2, MIR142, POLR2A, BRIX1, MIR20A, JUNB, TJAP1,
DNAJC2, NACC1, CAPZA1, MPHOSPH10, KCNQ1OT1, SEC24C, ZNF169, SNORD45A, H4C2, METTL15, THY1, RCC1, TMEM242, PEX3, FAM131C, TXNRD2, SNORD54, KCTD10, H3C10, NABP1, RPL32P3, ZCWPW1, SLC39A10, WDR1, SPDYC,
RPL3, DMTF1, CORO1C, ZNF770, NEAT1, RPS19, SLC39A13, SETD5, EIF2D, GLCCI1, SEC22B, ODC1, DDX6, HMGN1, HSF2BP, CBX3, CNBP, HMGA1, CYP3A5, LOC100507217, GEMIN8P4, FAM3C, ZNF398, COQ9, RPRD1B,
RBM34, DNAJB4, ZFAS1, LOC100131060, KMT2C, AP2S1, LOC219731, HEXIM1, HSPA8, BORCS7, LOC100630918, H4C9, MEPCE, ANAPC1, IBA57, PTPN1, LOC648691, ANKRD30BL, RPS13, TTI1, SNORD58B, DRC8, RPS3, PHKB, BKGD,
SNX5, CCNI, HNRNPU, NOP56, FSCN1, LIN28A, TIMMDC1, SNORD1C, G6PC3, INTS12, RPS26, SSBP1, KIF18A, PNRC2, CHCHD5, RPS10-NUDT3, CDK13, BMS1, INTS15, OSBPL3, EZH2, PPDPF, SNORD101, EIF3D, DPY19L4,
CEP95, BST2, PDLIM5, MRPL35, OGA, EIF1, SLC38A2, LINC00052, SELENOF, MIR92A1, SNORA70, LOC100129387, MOCS3, NAXE, MIR7-3HG, STX16, SDE2, FLJ40852

Set: TAF7 K562 hg19
